# DNA-templated transcription elongation

Organism: Pseudomonas aeruginosa PAO1
Source: Gene Ontology annotations
Aspect: biological process
Evidence codes: IBA biological aspect of ancestor; IEA electronic annotation

The extension of an RNA molecule after transcription initiation and promoter clearance at a DNA-dependent RNA polymerase promoter by the addition of ribonucleotides catalyzed by an RNA polymerase.

Genes annotated directly (1):
- nusG (transcription antitermination protein NusG): involved in, IEA

Genes annotated directly: involved in, IBA (4):
- rnk (nucleoside diphosphate kinase regulator)
- greA (transcription elongation factor GreA)
- rpoB (DNA-directed RNA polymerase subunit beta)
- greB (transcription elongation factor GreB)

Identifier: GO:0006354
Synonyms: DNA-dependent transcription, elongation; DNA-templated transcription, elongation; transcription elongation, DNA-dependent; transcriptional elongation, DNA-dependent
Parent terms: is a RNA biosynthetic process; part of DNA-templated transcription
